GO term: superior olivary nucleus maturation
Species: Rattus norvegicus
Database: Gene Ontology annotations
Description: A developmental process, independent of morphogenetic (shape) change, that is required for the superior olivary nucleus to attain its fully functional state. The superior olivary nucleus is a small cylindrical mass on the dorsal surface of the lateral part of the trapezoid body of the pons, and it is situated immediately above the inferior olivary nucleus. It receives projections from the cochlear nucleus and thus is involved in the perception of sound.
Identifier: GO:0021722
Parent terms: is a anatomical structure maturation; part of pons maturation; part of superior olivary nucleus development
Aspect: biological process
Evidence codes: ISO sequence orthology

Genes annotated directly (2):
- Cdk5r1 (cyclin-dependent kinase 5 regulatory subunit 1): acts upstream of or within, ISO
- Cdk5r2 (cyclin-dependent kinase 5 regulatory subunit 2): acts upstream of or within, ISO
